Organism: Homo sapiens
Source: ChEA3 tissue library, ovary
Content: genes co-expressed with the factor in samples of this tissue

Co-expressed genes (300):
RP11-322E11.1, SRMP2, MTND6P32, RP11-525E9.1, RAC1P5, AJ239321.3, HIGD1AP9, RP11-108M12.2, RP11-109M19.4, ALG1L12P, MTND3P12, CDC42BPG, RP11-707O23.5, RP11-260A9.1, RP11-478C6.2, TAS2R46, UBE2L2, OR7E13P, RP11-810F22.1, AC019185.2, AC133965.1, RP11-298A10.1, CTC-512J12.7, RP11-1H15.1, TRBV24-1,
LYPLA2P3, RP11-39E3.5, RP11-301M17.1, ANKRD19P, MYBPC2, ATP5F1AP4, HMGXB4, AC093166.3, MPPED2, TRAV24, PIN4P1, AC003002.4, RHEBP1, USP9YP3, OR7A19P, IRF4, TRIM26BP, C3orf49, RP11-397P13.6, CIRSR, ICAM2, RP11-588L15.1, TRBV16, OR52E4, ADAM20P1,
USP41P, GCNT7, RP11-752P2.1, XXBAC-B562F10.11, TRBV5-7, ZNF670, RP3-511B24.5, AP000889.1, CTD-2555K7.3, CHRM4, KIF28P, RP11-157K17.5, RP11-259P15.4, PPM1AP1, ARGFXP2, H3P26, ARMH4, ZNF541, FAM218A, DYNC1I2P1, RP11-288H12.3, CYP4F62P, WASH4P, RP11-758M4.3, ENTREP2,
TRBV15, SPDYE21, CCDC186, CTD-2301A4.3, MYF6, KLHL32, TMEM81, DLEU7, AC008155.1, RP11-468H14.1, NAGK, RP11-712B9.6, KRT8P50, RP11-12A20.6, GAPDHP21, IGKV1OR9-2, RP11-341D18.6, AC006262.11, PRSS27, FUZ, ZNF833P, APELA, PCDHGA8, CIMAP2, CPEB4,
PVRIG2P, SLC52A1, AZU1, UGT8, RP5-890O15.3, LYAR, FFAR1, HLA-F, AL360294.1, UBE2CP1, CIMAP1A, ZFP41, RP11-144O23.8, CHD9, DND1, SLC67A1-AS, RP3-425P12.4, PXMP4, RP13-585F24.1, DUS2, RPS10P2, AC011530.4, PPP1R12B, RP11-1236K1.8, CDHR3,
CDV3P1, RP11-466F5.6, RP11-133N21.7, CSPG4P13, SHROOM4, GBP6, DRC10, IGFL3, RP1-102G20.2, RPS18P9, RCC2P4, CSTF1, RAB17, USP21, ADAM33, PROX2, RP13-580B18.2, FMO5, NSUN2, PIBF1, ZNF365, ZNF799, OR7E128P, POLR2A, SAXO5,
POPDC1, UBE2V1P1, REP15, SPDYE3, RP11-4K3__A.3, ADAMTS5, SFXN2, PKMP3, CTAGE15, ATP7B, RP11-351I21.6, SCN4A, MAPKBP1, FAM90A20, ITGA2B, CDC42P1, IFT43, AL354822.1, RP11-23E10.4, PLA2G4E, CHSY1, RP11-72B4.2, RP11-1148O4.1, KDM6B, ELL3,
FOXH1, TRBV7-4, NUDT22, ANKRD18EP, TSPAN33, BCL2L14, KRT17P1, KRTAP9-6, TXLNA, GASK1A, ARHGEF34P, KIAA0825, RPL18AP7, RP11-346E8.1, KRTAP5-2, COL16A1, CSNK1E, EIF4BP7, C2orf92, CTD-2146O16.1, LA16C-60H5.7, STYX, RP11-177C12.1, NSUN5P1, ADAMTS14,
PNMA3, CACNB2, SRGAP2B, FAM197Y7, RP11-172F4.2, ZFP82, XPOTP1, RP5-966M1.7, RTEL1, LENG1, RPS26P15, RPL31P20, RP9P, RP11-228M15.1, RP11-129B9.2, PTPN2P2, GYPA, PHF2, CDRT15P1, RNF180, PLAGL1, DASS-23B5.1, ZBP1, ZNF589, TCEAL6,
CYREN, AC005752.10, MYOZ1, TMEM91, PLD2, CTBP2P8, PHOSPHO2, TANGO2, TDRD12, PWP1, RP11-136C24.3, RP11-271K11.5, RP3-472M2.2, AP000357.4, MR1, P4HA3, STAG3L3, GPATCH2L, VASH2, RP11-369G6.2, TP63, URAHP, ZDHHC1, TMIE, RP11-788M5.3,
FRG1CP, PPP1R8, FLVCR1, CDIN1, SPATA31D1, PHB1P15, FAM231B, EVC, POLR3A, BDKRB2, HEBP2, FRG1GP, YRDCP2, ATP8A2P2, MRPS18A, VCPKMT, YWHAZP4, EGFEM1P, AC004945.1, LRRC31, TEAD3, MECP2, BPHL, MKS1, ZBTB9,
PPIG, BCS1L, AP006285.1, AP006285.2, AKR1E2, HDAC1P1, TOGARAM1, FAM131B, HOXC5, PRR27, ITPK1, LRP4, KRT8P46, KANK4, ZNF415P1, CC2D2A, OPCML, EPOR, ABT1P1, PCDHB15, ALDH5A1, RP11-295P9.13, PCDH1, FXYD7, ZBTB22

Transcription factor: ZNF454 (zinc finger protein 454)
